tRNA modification
Homo sapiens, Gene Ontology annotations

The covalent alteration of one or more nucleotides within a tRNA molecule to produce a tRNA molecule with a sequence that differs from that coded genetically.

Identifier: GO:0006400
Parent terms: is a tRNA processing; is a RNA modification
Child terms with annotated genes: tRNA wobble base modification (31); tRNA dihydrouridine synthesis (4); tRNA threonylcarbamoyladenosine modification (5); charged-tRNA amino acid modification (2); tRNA methylation (39); tRNA pseudouridine synthesis (10); wybutosine biosynthetic process (6); tRNA thio-modification (6); tRNA methylthiolation (2); tRNA acetylation (1); mitochondrial tRNA modification (14); regulation of translational initiation by tRNA modification (1)
Aspect: biological process
Evidence codes: IBA biological aspect of ancestor; IDA direct assay; IEA electronic annotation; ISS sequence or structural similarity; TAS traceable author statement

Genes annotated directly (22):
- METTL1 (methyltransferase 1, tRNA methylguanosine): involved in, IDA PMID:12403464; IDA PMID:15861136; IEA
- QTGAL (queuosine-tRNA galactosyltransferase): involved in, IDA PMID:37992713; IEA
- AARS1 (alanyl-tRNA synthetase 1): involved in, ISS; IEA
- WDR4 (WDR4 tRNA N7-guanosine methyltransferase non-catalytic subunit): involved in, IDA PMID:15861136; IBA
- QTMAN (queuosine-tRNA mannosyltransferase): involved in, IDA PMID:37992713; IBA
- TRIT1 (tRNA isopentenyltransferase 1): involved in, IDA PMID:24126054; IBA; IEA
- NSUN6 (NOP2/Sun RNA methyltransferase 6): involved in, IDA PMID:37226891; TAS
- ANKRD16 (ankyrin repeat domain 16): involved in, ISS; IEA
- THUMPD1 (THUMP domain 1 NAT10 acetyltransferase adaptor): involved in, IEA; IBA
- METTL6 (methyltransferase 6, tRNA N3-cytidine): involved in, IDA PMID:34268557
- SSB (small RNA binding exonuclease protection factor La): involved in, TAS PMID:10983981
- TRDMT1 (tRNA aspartic acid methyltransferase 1): involved in, IDA PMID:16424344; TAS
- TRUB1 (TruB pseudouridine synthase family member 1): involved in, IDA PMID:32926445; IBA
- METTL2A (methyltransferase 2A, tRNA N3-cytidine): involved in, IDA PMID:34268557
- OSGEP (O-sialoglycoprotein endopeptidase): involved in, IDA PMID:28805828
- TRMT9B (tRNA methyltransferase 9B (putative)): involved in, TAS; IEA
- DTWD2 (DTW motif tRNA-uridine aminocarboxypropyltransferase 2): involved in, IDA PMID:31804502; IEA
- QNG1 (Q-nucleotide N-glycosylase 1): involved in, IBA
- THG1L (tRNA-histidine guanylyltransferase 1 like): involved in, TAS; IEA; ISS
- SARS1 (seryl-tRNA synthetase 1): involved in, IDA PMID:34268557
- ELP5 (elongator acetyltransferase complex subunit 5): involved in, IBA
- DTWD1 (DTW motif tRNA-uridine aminocarboxypropyltransferase 1): involved in, IDA PMID:31804502; IBA; IEA

Genes annotated directly: involved in, TAS (5):
FTSJ1, LCMT2, NSUN2, PUS3, TRMT1

Genes annotated directly: involved in, IEA (6):
- CDK5RAP1 (CDK5RAP1 mitochondrial tRNA methylthiotransferase)
- CDKAL1 (CDKAL1 threonylcarbamoyladenosine tRNA methylthiotransferase)
- GTPBP3 (GTP binding protein 3, mitochondrial)
- QTRT1 (queuine tRNA-ribosyltransferase catalytic subunit 1)
- QTRT2 (queuine tRNA-ribosyltransferase accessory subunit 2)
- TYW2 (tRNA wybutosine-synthesizing protein 2)

Further genes annotated to more specific terms (65):
ADAT2 ADAT3 ALKBH1 ALKBH8 BCDIN3D CTU1 CTU2 DALRD3 DPH3 DUS1L DUS2 DUS3L DUS4L ELP1 ELP2 ELP3 ELP4 ELP6 GON7 HSD17B10 KTI12 METTL2B METTL8 MOCS3 MPST
MTFMT MTO1 NAT10 NSUN3 OSGEPL1 PUS1 PUS10 PUS7 PUSL1 RPUSD1 RPUSD2 RPUSD4 SEPSECS SLC35F2 TARBP1 THADA THUMPD2 THUMPD3 TPRKB TRMO TRMT10A TRMT10B TRMT10C TRMT112 TRMT13
TRMT1L TRMT44 TRMT5 TRMT6 TRMT61A TRMT61B TRMU TRUB2 TYW1 TYW1B TYW3 TYW5 URM1 WDR6 YRDC
